GO term: elongin complex
Species: Bos taurus
Database: Gene Ontology annotations
Description: A transcription elongation factor complex that suppresses RNA polymerase II pausing, and may act by promoting proper alignment of the 3'-end of nascent transcripts with the polymerase catalytic site. Consists of a transcriptionally active Elongin A subunit (about 100 kDa) and two smaller Elongin B (about 18 kDa) and Elongin C (about 15 kDa) subunits.
Identifier: GO:0070449
Synonyms: elongin (SIII) complex; transcription elongation factor SIII complex; transcription factor B (SIII) complex
Parent terms: is a transcription elongation factor complex
Aspect: cellular component
Evidence codes: IBA biological aspect of ancestor; IEA electronic annotation

Genes annotated directly (7):
- E1BJ20: part of, IEA; IBA
- ELOA (elongin A): part of, IEA
- ELOB (elongin B): part of, IEA
- ELOC (elongin C): part of, IBA; IEA
- EPOP (elongin BC and polycomb repressive complex 2 associated protein): colocalizes with, IEA
- G3MXN8: part of, IEA; IBA
- LOC132343864 (elongin-B-like): part of, IEA; IBA
